Organism: Sus scrofa
Source: Gene Ontology annotations
Aspect: biological process
Evidence codes: IEA electronic annotation

Genes annotated directly (1):
- RAB17 (RAB17, member RAS oncogene family): involved in, IEA

Further genes annotated to more specific terms (4):
- BLOC1S3 (biogenesis of lysosomal organelles complex 1 subunit 3)
- BLOC1S5 (biogenesis of lysosomal organelles complex 1 subunit 5)
- MREG (melanoregulin)
- RAB11A (RAB11A, member RAS oncogene family)

GO term: establishment of melanosome localization
The directed movement of a melanosome to a specific location.
Identifier: GO:0032401
Synonyms: establishment of melanosome localisation
Parent terms: is a establishment of pigment granule localization; part of melanosome localization
Child terms with annotated genes: melanosome transport (5)
